# alpha thalassemia

Organism: Xenopus tropicalis
Source: Alliance of Genome Resources disease annotations
Evidence codes: IEA electronic annotation

A thalassemia involving the genes HBA1and HBA2 hemoglobin genes.

Associated genes (9):
- alb (albumin): marker via orthology, IEA based on ALB (Hsa)
- hbe1.2 (hemoglobin subunit epsilon gene 2): implicated via orthology, IEA based on HBB (Hsa)
- XB5745823 (uncharacterized XB5745823): implicated via orthology, IEA based on HBB (Hsa)
- hbg2 (hemoglobin subunit gamma 2): implicated via orthology, IEA based on HBB (Hsa)
- hbe1 (hemoglobin subunit epsilon 1): implicated via orthology, IEA based on HBB (Hsa)
- hba1 (hemoglobin subunit alpha 1): implicated via orthology, IEA based on HBA2 (Hsa); IEA based on HBA1 (Hsa), HBA2 (Hsa), Hba-a1 (Rno) | marker via orthology, IEA based on HBA1 (Hsa), HBA2 (Hsa)
- LOC101735171 (hemoglobin subunit beta-2): implicated via orthology, IEA based on HBB (Hsa)
- sftpa (surfactant, pulmonary-associated protein A): marker via orthology, IEA based on SFTPA1 (Hsa)
- gpx1 (glutathione peroxidase 1): implicated via orthology, IEA based on GPX1 (Hsa)

Further genes annotated to more specific terms (6):
piezo1, lbr, tm7sf2, ephb4, mdfic, atrx

Identifier: DOID:1099
Synonyms: alpha thalassaemia; alpha-thalassemia and related diseases; alpha-Thalassemias; A-Thalassemia
Parent terms: is a thalassemia
Child terms with annotated genes: alpha thalassemia-X-linked intellectual disability syndrome (1); hemoglobin H disease (1); alpha-thalassemia myelodysplasia syndrome (1); Hydrops Fetalis (5)
